Organism: Mus musculus
Source: Rat Genome Database disease ontology annotations
Evidence codes: IAGP association of genotype and phenotype; ISO sequence orthology

Genes annotated directly (1):
- Dbt (dihydrolipoamide branched chain transacylase E2): IAGP from MouseDO; ISO from OMIM; ISO from ClinVar PMID:14517957

Disease: maple syrup urine disease type II
A maple syrup urine disease that has material basis in homozygous or compound heterozygous mutation in the DBT gene, which encodes a subunit of the branched-chain alpha-keto acid dehydrogenase complex (BCKDC), on chromosome 1p21.
Identifier: DOID:0061207
Synonyms: DBT-RELATED DISORDER; Intermediate Maple Syrup Urine Disease Type 2; Maple Syrup Urine Disease, Type 2; MSUD2
Parent terms: is a autosomal recessive disease; is a maple syrup urine disease
